Set: PANCREAS DISEASE
Species: Homo sapiens
Database: Enrichr library Jensen DISEASES Experimental 2025
Set type: genes associated with a disease
Resource: http://diseases.jensenlab.org/

Genes (137):
- ABCG1 (ATP binding cassette subfamily G member 1)
- ABCG5 (ATP binding cassette subfamily G member 5)
- ABCG8 (ATP binding cassette subfamily G member 8)
- ADAMTS18 (ADAM metallopeptidase with thrombospondin type 1 motif 18)
- ADGRE5 (adhesion G protein-coupled receptor E5)
- AGMAT (agmatinase (putative))
- AGRN (agrin)
- ANKRD60 (ankyrin repeat domain 60)
- APOB (apolipoprotein B)
- BACH1 (BTB domain and CNC homolog 1)
- BCAR1 (BCAR1 scaffold protein, Cas family member)
- C1orf210 (chromosome 1 open reading frame 210)
- C5orf46 (chromosome 5 open reading frame 46)
- C9 (complement C9)
- CAPZA1 (capping actin protein of muscle Z-line subunit alpha 1)
- CASP9 (caspase 9)
- CDC20 (cell division cycle 20)
- CDX2 (caudal type homeobox 2)
- CELA2A (chymotrypsin like elastase 2A)
- CELA2B (chymotrypsin like elastase 2B)
- CFDP1 (chromatin remodeling protein CFDP1)
- CLDN2 (claudin 2)
- CLPTM1L (CLPTM1 like)
- CPA2 (carboxypeptidase A2)
- CPA4 (carboxypeptidase A4)
- CPA5 (carboxypeptidase A5)
- CPLX4 (complexin 4)
- CTRB1 (chymotrypsinogen B1)
- CTRB2 (chymotrypsinogen B2)
- CTRC (chymotrypsin C)
- DAB2 (DAB adaptor protein 2)
- DDI2 (DDI proteasomal shuttling factor 2)
- DDX39A (DExD-box helicase 39A)
- DDX52 (DExD-box helicase 52)
- DNAJB1 (DnaJ heat shock protein family (Hsp40) member B1)
- DNAJC16 (DnaJ heat shock protein family (Hsp40) member C16)
- DOK2 (docking protein 2)
- DYNC2LI1 (dynein cytoplasmic 2 light intermediate chain 1)
- EBNA1BP2 (EBNA1 binding protein 2)
- EDDM13 (epididymal protein 13)
- EFHD2 (EF-hand domain family member D2)
- ELOVL1 (ELOVL fatty acid elongase 1)
- EPHB6 (EPH receptor B6)
- ETAA1 (ETAA1 activator of ATR kinase)
- FHAD1 (forkhead associated phosphopeptide binding domain 1)
- FLT3 (fms related receptor tyrosine kinase 3)
- GALC (galactosylceramidase)
- GBGT1 (globoside alpha-1,3-N-acetylgalactosaminyltransferase 1 (FORS blood group))
- GFRA2 (GDNF family receptor alpha 2)
- GIPC1 (GIPC PDZ domain containing family member 1)
- GPR65 (G protein-coupled receptor 65)
- GRP (gastrin releasing peptide)
- HECTD4 (HECT domain E3 ubiquitin protein ligase 4)
- HES4 (hes family bHLH transcription factor 4)
- HNF1B (HNF1 homeobox B)
- HNF4G (hepatocyte nuclear factor 4 gamma)
- HYI (hydroxypyruvate isomerase (putative))
- IL17A (interleukin 17A)
- IL17F (interleukin 17F)
- ISG15 (ISG15 ubiquitin like modifier)
- JAKMIP2 (janus kinase and microtubule interacting protein 2)
- KLHL17 (kelch like family member 17)
- LRPPRC (leucine rich pentatricopeptide repeat containing)
- LRSAM1 (leucine rich repeat and sterile alpha motif containing 1)
- MCM3 (minichromosome maintenance complex component 3)
- MED22 (mediator complex subunit 22)
- MED8 (mediator complex subunit 8)
- MORC4 (MORC family CW-type zinc finger 4)
- MPL (MPL proto-oncogene, thrombopoietin receptor)
- MYC (MYC proto-oncogene, bHLH transcription factor)
- NIBAN2 (niban apoptosis regulator 2)
- NOC2L (NOC2 like nucleolar associated transcriptional repressor)
- NR5A2 (nuclear receptor subfamily 5 group A member 2)
- NUP62CL (nucleoporin 62 C-terminal like)
- OBP2B (odorant binding protein 2B)
- PDX1 (pancreatic and duodenal homeobox 1)
- PERM1 (PPARGC1 and ESRR induced regulator, muscle 1)
- PKN1 (protein kinase N1)
- PLEKHH2 (pleckstrin homology, MyTH4 and FERM domain containing H2)
- PLEKHM2 (pleckstrin homology and RUN domain containing M2)
- PLEKHN1 (pleckstrin homology domain containing N1)
- PRLHR (prolactin releasing hormone receptor)
- PRSS1 (serine protease 1)
- PRSS2 (serine protease 2)
- PTGER1 (prostaglandin E receptor 1)
- PTRH1 (peptidyl-tRNA hydrolase 1 homolog)
- PWWP3B (PWWP domain containing 3B)
- RADX (RPA1 related single stranded DNA binding protein, X-linked)
- RAX (retina and anterior neural fold homeobox)
- RBM41 (RNA binding motif protein 41)
- RIPPLY1 (ripply transcriptional repressor 1)
- RNF128 (ring finger protein 128)
- RPL7A (ribosomal protein L7a)
- SAMD11 (sterile alpha motif domain containing 11)
- SCGB3A2 (secretoglobin family 3A member 2)
- SEC11C (SEC11 homolog C, signal peptidase complex subunit)
- SLC6A18 (solute carrier family 6 member 18)
- SLC6A19 (solute carrier family 6 member 19)
- SLC6A3 (solute carrier family 6 member 3)
- SPINK1 (serine peptidase inhibitor Kazal type 1)
- SSMEM1 (serine rich single-pass membrane protein 1)
- ST7L (suppression of tumorigenicity 7 like)
- STXBP1 (syntaxin binding protein 1)
- SUGCT (succinyl-CoA:glutarate-CoA transferase)
- SURF1 (SURF1 cytochrome c oxidase assembly factor)
- SURF2 (surfeit 2)
- SURF4 (surfeit 4)
- SURF6 (surfeit 6)
- SZT2 (SZT2 subunit of KICSTOR complex)
- TAFA5 (TAFA chemokine like family member 5)
- TBC1D8B (TBC1 domain family member 8B)
- TDRD15 (tudor domain containing 15)
- TECR (trans-2,3-enoyl-CoA reductase)
- TERT (telomerase reverse transcriptase)
- TFF1 (trefoil factor 1)
- TFF2 (trefoil factor 2)
- TFF3 (trefoil factor 3)
- TIE1 (tyrosine kinase with immunoglobulin like and EGF like domains 1)
- TMEM125 (transmembrane protein 125)
- TMEM209 (transmembrane protein 209)
- TMPRSS3 (transmembrane serine protease 3)
- TP63 (tumor protein p63)
- TPRG1 (tumor protein p63 regulated 1)
- TRPV6 (transient receptor potential cation channel subfamily V member 6)
- UBASH3A (ubiquitin associated and SH3 domain containing A)
- URAD (ureidoimidazoline (2-oxo-4-hydroxy-4-carboxy-5-) decarboxylase)
- WNT2B (Wnt family member 2B)
- XBP1 (X-box binding protein 1)
- XPO7 (exportin 7)
- ZFP1 (ZFP1 zinc finger protein)
- ZNF100 (zinc finger protein 100)
- ZNF429 (zinc finger protein 429)
- ZNF582 (zinc finger protein 582)
- ZNF583 (zinc finger protein 583)
- ZNRF3 (zinc and ring finger 3)
- ZSCAN5A (zinc finger and SCAN domain containing 5A)
- ZSCAN5C (zinc finger and SCAN domain containing 5C)
